Organism: Homo sapiens
Source: Enrichr library lncHUB lncRNA Co-Expression
Set type: genes whose expression correlates most with the named gene across public RNA-seq samples
Resource: https://amp.pharm.mssm.edu/lnchub/

Genes (100):
NPC2, IYD, NKX2-1, DAPK2, PAX8, ENTREP1, GAL3ST3, FRMD3, INPP5J, B3GNT9, RGL3, DRC11, HIRA, SNX25, TPMT, C16orf46, LIPG, CPQ, SH3BGRL2, ESAM, PBX3, WDR86, EPOR, EXOC6, MXRA7,
SFTA3, DMRT3, NPNT, PDE8B, FOXE1, CTSB, FBF1, DIO2, PPP1R21, MTCH1, SLC4A5, ST3GAL1, TMEM233, SNX5, GNAS, GRIN2C, LRRC2, TMEM50B, DIO1, ST3GAL5, TMEM243, TSHR, PCSK2, VEGFC, BBIP1,
PEBP4, EIF2B2, MUC15, TG, ATP13A4, RSPH6A, SLC26A4, ST6GAL2, LCN12, NALF2, APLP2, ENTPD1, TMED4, LPCAT2, C16orf89, HHEX, SNX1, PBXIP1, CC2D2B, KCNJ16, CYRIA, LMO3, DUOXA2, AFF1, GOLGA8B,
TENM1, RIOX2, PLPP3, SERGEF, TCERG1L, TPO, PEF1, OTOS, SPRING1, RAPGEF3, DUOXA1, MESD, KCNAB1, TXNL1, DUOX2, AK1, FSCN2, SLC25A29, CLIC3, DUOX1, VSTM4, ST6GALNAC3, WDR41, TCTN3, RBBP9

Gene set: LINC02036
